Organism: Homo sapiens
Source: ChEA3, GTEx co-expression library
Content: the 300 genes whose expression follows the factor's most closely across GTEx samples

Co-expressed genes (300):
TTLL9, RABL2A, LRRC23, HYDIN, ERICH3, RSPH1, CFAP90, NME9, ZBBX, DNAH2, DNAH6, CFAP54, TMEM231, C6orf118, CFAP52, DNAH7, SPAG8, DENND6B, KPNA5, PPIL6, ENKUR, DNAH10, LRRC43, CFAP263, DNAL1,
DNAH9, CFAP74, RABL2B, CLXN, CEP97, NEK11, TEKT1, PPIC, DNAJB13, DNAAF1, VANGL1, DNAJC18, CFAP100, CCDC30, KIAA2012, ICA1L, CFAP43, LRRC37B, CFAP65, TTC34, PRR29, ZDHHC17, SPEF2, TNKS, EFCAB12,
DRC1, DZIP3, ODAD3, HOATZ, C11orf97, LRP2BP, FOXJ1, ODAD1, NOL4, FAM227A, ADGB, AMZ2P1, DNAI1, CRB1, VWA3A, TMEM232, GPBP1, CFAP45, SPMIP6, DYDC2, SIK3, CCDC180, ANKRD45, MED12L, HSD17B10,
CFAP96, PBDC1, TMEM170B, MAP3K19, CFAP161, ZFHX2, NCOA1, TMEM115, LRRC74B, CNGA4, PPP1R42, LRRIQ1, PSIP1, CAPSL, CCDC181, DNAH12, RSPH4A, DZANK1, CCDC13, IQCK, DRC3, LTBR, CFAP126, FRMPD2, FAM169A,
CSMD3, CCDC40, C1orf87, GNL1, SEC61A2, ARHGAP33, CCDC78, CIMAP3, PHTF1, WDR48, ZNF529, ACSL6, TSNAXIP1, ARMC3, EFHB, FAM184A, DOC2A, ZNF709, BBIP1, DLEC1, FAM135B, NEK5, CCDC88A, DNAH1, NME5,
FSD1L, POFUT1, FBXO15, KIAA0319, RUBCN, DNAAF11, KIF3A, AP3M2, POU2F1, DZIP1, DTHD1, WDR38, SENP5, CFAP46, REXO2, KCTD13, RNH1, BRAF, CFAP157, CLCN6, TRIM17, NME2, EFCAB10, GIT1, PPCS,
DRC2, CSMD1, DNALI1, MDH1B, ATAT1, ARMC2, CIMIP5, SIGMAR1, STRADA, CFAP70, RASGEF1A, ANKRD19P, FAM228B, JAKMIP2, SPAG9, CEP126, CCDC33, CFAP57, LRRC46, GPR19, C7orf57, ANKUB1, DISP3, WDR54, DGKE,
SLF1, SCN3A, SRPK2, ABI2, SRSF12, ADGRB3, CFAP95, DDX25, DLST, AP2B1, PHETA2, SPAG6, RNFT2, DNAH3, RNF157-AS1, TNRC6B, HACL2, WDR17, PPP1R3E, ZNF821, CIBAR2, ANKRD13B, CABCOCO1, PIERCE1, SYNJ1,
ATF2, CCP110, IARS2, PACRG, ACOX3, TCEA2, TTBK2, GRIA2, JMJD8, MIR9-3HG, PAFAH1B1, MTF2, MGST2, DNAAF6, DRC9, PSMD9, BSCL2, RAPGEF6, CEP78, SAXO4, PURG, TUBA4B, CADM1, DDHD1, PPFIA2,
IQCE, ANKRD66, AMN1, HIPK1, PPA2, MVB12A, ZFP90, DNAI2, CFAP77, PLCH1, POLR2L, CFAP299, SENP2, TCEAL5, ULK2, PAXBP1-AS1, ZNF721, FAM181A, DNAI7, USP11, INPP4A, GDI1, MATR3, TERF2IP, AMZ2,
DMXL2, TLCD3B, CASC2, CYP51A1-AS1, CFAP144, KIF21B, MAPK15, SCNN1D, GDAP1, ALG3, CEP85L, SLC4A8, CFAP36, LRTOMT, RAB39B, ASRGL1, CALM2, FUZ, PARD6A, ZNF487, LRP5, L3MBTL1, MRPS12, PIGT, ABCB9,
SUMF1, NUCB1, TMED2, IGSF11, WASF1, DICER1-AS1, GNG12, IGDCC3, SPEF1, WDR49, GALC, RSPH14, APRT, RFX4, RSPH9, AZIN2, NEK4, MIR4300HG, TMEM14C, GAS2L1P2, POMT1, CCDC60, CACNA1B, MAPRE3, CAPS2

Transcription factor: RFX3 (regulatory factor X3)
